Organism: Mus musculus
Source: miEAA, GO Annotations indirect mature

microRNAs (47):
mmu-let-7b-5p, mmu-miR-10a-5p, mmu-miR-10b-5p, mmu-miR-124-3p, mmu-miR-124-5p, mmu-miR-129-1-3p, mmu-miR-129-2-3p, mmu-miR-133a-3p, mmu-miR-155-5p, mmu-miR-15a-5p, mmu-miR-185-5p, mmu-miR-1896, mmu-miR-190a-5p, mmu-miR-1b-5p, mmu-miR-200a-3p, mmu-miR-203-5p, mmu-miR-208a-5p, mmu-miR-218-5p, mmu-miR-223-3p, mmu-miR-26a-5p, mmu-miR-3064-5p, mmu-miR-3067-5p, mmu-miR-3085-3p, mmu-miR-3095-5p, mmu-miR-31-5p,
mmu-miR-324-3p, mmu-miR-329-3p, mmu-miR-340-5p, mmu-miR-34a-5p, mmu-miR-34b-5p, mmu-miR-362-3p, mmu-miR-362-5p, mmu-miR-374c-5p, mmu-miR-377-3p, mmu-miR-381-3p, mmu-miR-3963, mmu-miR-434-3p, mmu-miR-466d-5p, mmu-miR-466i-5p, mmu-miR-466k, mmu-miR-466l-5p, mmu-miR-466q, mmu-miR-539-3p, mmu-miR-541-5p, mmu-miR-680, mmu-miR-690, mmu-miR-9-5p

microRNA set: apical junction complex (GO:0043296)
